caudal vein
Danio rerio, Alliance of Genome Resources curated wild-type expression

Vein in the tail returning blood from the trunk and tail to the heart, leads directly into the posterior cardinal vein in the posterior trunk.

Identifier: ZFA:0000180
Synonyms: CV
Parent terms: is a anatomical entity; is a vein; part of post-vent vasculature; part of axial blood vessel
Aspect: zebrafish anatomy

Genes expressed here (6):
- ccl25b (C-C motif chemokine ligand 25b): (Larval:Day 5, RNA in situ) PMID:22842207
- lama4 (laminin subunit alpha 4): (Larval:Day 5, RNA in situ) PMID:30566586
- lyve1b (lymphatic vessel endothelial hyaluronic receptor 1b): (Larval:Day 4, RNA in situ) PMID:19287381
- mb (myoglobin): (Larval:Day 4, RNA in situ) PMID:19378255
- stab1 (stabilin 1): (Larval:Day 4, RNA in situ) PMID:19287381
- vwf (von Willebrand factor): (Adult, immunohistochemistry) PMID:21035359
